Relations of Homo sapiens GPR63 in curated interaction databases, through Pathway Commons

GPR63 interacts with FYN (IntAct) [PMID 17474147].